Involuntary Quiver
Homo sapiens, Enrichr library DisGeNET

Set type: genes associated with a disease
Resource: https://www.disgenet.org

Genes (9):
- SCN8A (sodium voltage-gated channel alpha subunit 8)
- ACHE (acetylcholinesterase (Yt blood group))
- ATP7A (ATPase copper transporting alpha)
- HTR1A (5-hydroxytryptamine receptor 1A)
- CYP2D6 (cytochrome P450 family 2 subfamily D member 6 (gene/pseudogene))
- ADRB2 (adrenoceptor beta 2)
- TRH (thyrotropin releasing hormone)
- ADORA2A (adenosine A2a receptor)
- CHRM4 (cholinergic receptor muscarinic 4)
